Organism: Danio rerio
Source: Alliance of Genome Resources disease annotations
Evidence codes: IEA electronic annotation

Associated genes (1):
- rasgrp2 (RAS guanyl releasing protein 2 (calcium and DAG-regulated)): implicated via orthology, IEA based on RASGRP2 (Hsa)

Disease: platelet-type bleeding disorder 18
A blood platelet disease characterized by autosomal recessive inheritance of mucocutaneous bleeding, prolonged and severe epistaxis, hematomas and bleeding after tooth extraction that has material basis in homozygous mutation in the RASGRP2 gene on chromosome 11q13.
Identifier: DOID:0111051
Synonyms: BDPLT18; bleeding disorder due to calcium- and DAG-regulated guanine exchange factor-1 deficiency; bleeding disorder due to CalDAG-GEFI deficiency; RASGRP2-related condition
Parent terms: is a autosomal recessive disease; is a blood platelet disease; is a Inherited Blood Coagulation Disease; is a Hemorrhage
